Organism: Caenorhabditis elegans
Source: Gene Ontology annotations
Aspect: biological process
Evidence codes: IBA biological aspect of ancestor

Genes annotated directly (1):
- rnh-2 (Ribonuclease H2 subunit A): involved in, IBA

GO term: ribonucleotide excision repair
The pathway by which a ribonucleotide is removed from DNA and replaced by a deoxyribonucleotide. The ribonucleotide is incised by RNase H2, and further excised by an endonuclease. The resulting 1 nt gap is then repaired by DNA polymerase and DNA ligase.
Identifier: GO:1990516
Parent terms: is a mismatch repair involved in maintenance of fidelity involved in DNA-dependent DNA replication
